Organism: Mus musculus
Source: Gene Ontology annotations
Aspect: biological process
Evidence codes: IBA biological aspect of ancestor; IDA direct assay; IEA electronic annotation; IGI genetic interaction; IMP mutant phenotype; ISO sequence orthology; ISS sequence or structural similarity

Genes annotated directly (43):
- Arb2a (ARB2 cotranscriptional regulator A): involved in, IDA PMID:29311329
- Arglu1 (arginine and glutamate rich 1): involved in, IMP PMID:30698747; IEA; ISO
- Celf1 (CUGBP, Elav-like family member 1): acts upstream of or within, IDA (has input Rbfox2) PMID:32109384; IMP (has input Rbfox2) PMID:32109384 | involved in, IBA
- Celf3 (CUGBP, Elav-like family member 3): involved in, IBA; IEA; ISO
- Celf4 (CUGBP, Elav-like family member 4): acts upstream of or within, ISO | involved in, IBA; ISO
- Celf5 (CUGBP, Elav-like family member 5): involved in, IBA; IEA; ISO
- Celf6 (CUGBP, Elav-like family member 6): involved in, IBA; IEA; ISO
- Ddx17 (DEAD box helicase 17): involved in, IDA PMID:23022728; IEA; ISO
- Ddx43 (DEAD box helicase 43): involved in, IEA
- Ddx5 (DEAD box helicase 5): involved in, IDA PMID:23022728; ISS; IEA; ISO
- Eif4a3 (eukaryotic translation initiation factor 4A3): involved in, ISS
- Fmr1 (fragile X messenger ribonucleoprotein 1): involved in, IDA PMID:18653529; IEA; ISO
- Hnrnpa1 (heterogeneous nuclear ribonucleoprotein A1): involved in, IEA
- Hnrnpl (heterogeneous nuclear ribonucleoprotein L): involved in, IMP PMID:22523384; ISS; IEA; ISO
- Khdrbs1 (KH domain containing, RNA binding, signal transduction associated 1): involved in, ISS; IBA; ISO; IEA
- Khdrbs3 (KH domain containing, RNA binding, signal transduction associated 3): involved in, IBA; ISO
- Mbnl2 (muscleblind like splicing factor 2): acts upstream of or within, IMP PMID:19720736; ISO | involved in, ISO
- Myod1 (myogenic differentiation 1): acts upstream of or within, IDA (regulates alternative mRNA splicing, via spliceosome) PMID:9525963; IMP PMID:9525963
- Nova1: involved in, IMP PMID:14615540; IDA PMID:17065982; IMP PMID:27223325; IBA; 1 more
- Nova2: involved in, IMP PMID:14615540; IMP PMID:16041372; IMP PMID:17065982; IMP PMID:27223325; 4 more
- Nsrp1 (nuclear speckle regulatory protein 1): involved in, IEA; ISS; ISO
- Puf60 (poly-U binding splicing factor 60): involved in, IEA; IBA
- Rbfox1 (RNA binding protein, fox-1 homolog (C. elegans) 1): acts upstream of or within, IMP PMID:23300487 | involved in, IEA; IBA
- Rbfox2 (RNA binding protein, fox-1 homolog (C. elegans) 2): acts upstream of or within, IGI with Rbfox1 (regulates alternative mRNA splicing, via spliceosome; has input Scn8a) PMID:22357600; IMP (regulates alternative mRNA splicing, via spliceosome) PMID:22357600 | involved in, IMP PMID:17101796; IMP PMID:17715393; IEA; ISS; 2 more
- Rbfox3 (RNA binding protein, fox-1 homolog (C. elegans) 3): involved in, IEA; IBA | acts upstream of or within, IDA PMID:21747913
- Rbm11 (RNA binding motif protein 11): acts upstream of or within, ISO PMID:21984414 | involved in, IBA
- Rbm15 (RNA binding motif protein 15): involved in, IDA PMID:25468569; IBA; IEA; ISO
- Rbm15b (RNA binding motif protein 15B): involved in, ISS; IBA; IEA; ISO
- Rbm20 (RNA binding motif protein 20): involved in, ISO; IEA
- Rbm24 (RNA binding motif protein 24): involved in, IMP PMID:25313962; ISS; IBA; ISO; 1 more
- Rbm25 (RNA binding motif protein 25): involved in, ISS; IBA; IEA; ISO
- Rbm4 (RNA binding motif protein 4): acts upstream of or within, IMP PMID:23129807 | involved in, ISS; IBA; IEA; ISO
- Rbm47 (RNA binding motif protein 47): involved in, IEA; ISO
- Rbpms2 (RNA binding protein with multiple splicing 2): involved in, ISS; ISO; IEA
- Rest (RE1-silencing transcription factor): involved in, IMP PMID:21884984
- Smu1 (smu-1 suppressor of mec-8 and unc-52 homolog (C. elegans)): involved in, ISS
- Srrm4 (serine/arginine repetitive matrix 4): acts upstream of or within, IMP (regulates alternative mRNA splicing, via spliceosome) PMID:23055939 | involved in, IMP PMID:25727884; ISS; IEA; ISO
- Srsf12 (serine and arginine-rich splicing factor 12): involved in, IEA; ISO
- Srsf2 (serine and arginine-rich splicing factor 2): acts upstream of or within, IDA PMID:21470964 | involved in, IBA
- Srsf6 (serine and arginine-rich splicing factor 6): acts upstream of or within, ISO PMID:23132731 | involved in, ISS; ISO
- Tia1 (cytotoxic granule-associated RNA binding protein 1): involved in, IDA PMID:10938105; IDA PMID:11514562; ISS; IBA; 2 more
- Wtap (WT1 associating protein): involved in, IEA; ISS; IBA; ISO
- Ythdc1 (YTH domain containing 1): acts upstream of or within, IMP (occurs in oocyte) PMID:29799838 | involved in, IBA

Genes annotated directly: involved in, IBA (12):
Srsf1, Srsf3, Rbm14, Srsf9, Srsf10, Rbm4b, Rbm7, Srsf5, Celf2, Srsf7, Tial1, Khdrbs2

Genes annotated directly: involved in, ISS; ISO (7):
Rbm8a, Rbmxl1, Sap18, Rnps1, Rbpms, Banp, Tra2b

Genes annotated directly: involved in, ISO (4):
- Dyrk1a (dual-specificity tyrosine phosphorylation regulated kinase 1a)
- Gm7324 (predicted gene 7324)
- Mbnl1 (muscleblind like splicing regulator 1)
- Rbmx (RNA binding motif protein, X chromosome)

Genes annotated directly: involved in, ISS; IEA; ISO (7):
- Hnrnpu (heterogeneous nuclear ribonucleoprotein U)
- Magoh (mago homolog, exon junction complex core component)
- Ptbp1 (polypyrimidine tract binding protein 1)
- Rbm5 (RNA binding motif protein 5)
- Thrap3 (thyroid hormone receptor associated protein 3)
- Thumpd2 (THUMP domain containing 2)
- Zbtb7a (zinc finger and BTB domain containing 7a)

GO term: regulation of alternative mRNA splicing, via spliceosome
Any process that modulates the frequency, rate or extent of alternative splicing of nuclear mRNAs.
Identifier: GO:0000381
Synonyms: regulation of alternative nuclear mRNA splicing, via spliceosome
Parent terms: is a regulation of mRNA splicing, via spliceosome
Regulates: regulates alternative mRNA splicing, via spliceosome
